ADARB1
Homo sapiens, miEAA, NPInter mature

microRNAs (44):
hsa-miR-3064-3p hsa-miR-526b-3p hsa-miR-193b-3p hsa-miR-144-3p hsa-miR-20a-3p hsa-miR-875-3p hsa-miR-454-3p hsa-miR-449b-3p hsa-miR-93-3p hsa-miR-548s hsa-miR-425-5p hsa-miR-106a-3p hsa-miR-140-3p hsa-miR-622 hsa-miR-519b-3p hsa-miR-6504-3p hsa-miR-4255 hsa-miR-665 hsa-miR-636 hsa-miR-30e-3p hsa-miR-106b-3p hsa-miR-1197 hsa-miR-1324 hsa-miR-30b-3p hsa-miR-218-1-3p
hsa-miR-1911-3p hsa-miR-301b-3p hsa-miR-519c-3p hsa-miR-155-3p hsa-miR-545-3p hsa-miR-519d-3p hsa-miR-301a-3p hsa-miR-30a-3p hsa-miR-205-3p hsa-miR-3166 hsa-miR-30d-3p hsa-miR-20b-3p hsa-miR-3167 hsa-miR-1290 hsa-miR-17-3p hsa-miR-30c-1-3p hsa-miR-578 hsa-miR-214-3p hsa-miR-519a-3p
